Organism: Mus musculus
Source: miEAA, miRBase Seed family mature

microRNAs (1):
mmu-miR-1905

microRNA set: ACCAGUC
